ENTPD5
Homo sapiens, miEAA, NPInter mature

microRNAs (27):
hsa-miR-107, hsa-miR-4282, hsa-miR-432-3p, hsa-miR-1257, hsa-miR-618, hsa-miR-490-3p, hsa-miR-103a-2-5p, hsa-miR-3148, hsa-miR-3165, hsa-miR-1255b-5p, hsa-miR-675-3p, hsa-miR-532-3p, hsa-miR-2113, hsa-miR-212-3p, hsa-miR-133b, hsa-miR-1272, hsa-miR-3065-3p, hsa-miR-1244, hsa-miR-133a-3p, hsa-miR-514b-3p, hsa-miR-27a-3p, hsa-miR-514a-3p, hsa-miR-924, hsa-miR-27b-3p, hsa-miR-1255a,
hsa-miR-346, hsa-miR-922
